Gene list: MGAT5
Species: Homo sapiens
Database: Enrichr library BioPlex 2017
Set type: proteins that physically interact with the named protein or belong to its complex
Resource: http://bioplex.hms.harvard.edu/

Genes (14):
- GPM6A (glycoprotein M6A)
- HLA-E (major histocompatibility complex, class I, E)
- LYZL1 (lysozyme like 1)
- LYZL2 (lysozyme like 2)
- MFF (mitochondrial fission factor)
- PLAUR (plasminogen activator, urokinase receptor)
- PTCH1 (patched 1)
- SCGB2A2 (secretoglobin family 2A member 2)
- SLC39A12 (solute carrier family 39 member 12)
- SLC39A4 (solute carrier family 39 member 4)
- SLC39A8 (solute carrier family 39 member 8)
- SLC7A1 (solute carrier family 7 member 1)
- TMEM25 (transmembrane protein 25)
- TRAC (T cell receptor alpha constant)
